Organism: Drosophila melanogaster
Source: FlyEnrichr library GO Biological Process 2018
Set type: genes annotated to a Gene Ontology biological process

Genes (44):
emc, put, ana1, osa, gcm2, Wnt4, Smox, nab, SmD3, bsk, dac, mdlc, gl, Wnt5, Wnt6, HGTX, wntD, Snoo, brat, svp, bchs, Dscam1, arm, unk, seq,
Med, sqz, Dbx, Wnt2, ey, Fmr1, da, babo, sli, wg, hep, sens, chinmo, fuss, bsh, Mkk4, gcm, Wnt10, Manf

Gene set: neuron differentiation (GO:0030182)
